Disease: Greenberg dysplasia
Species: Mus musculus
Database: Alliance of Genome Resources disease annotations
Description: An inherited metabolic disorder characterized by a defect in cholesterol biosynthesis resulting in fetal hydrops, severe shortening of all long bones with a moth-eaten radiographic appearance, platyspondyly, disorganization of chondroosseous calcification, and ectopic ossification centers that has material basis in homozygous or compound heterozygous mutation in LBR on chromosome 1q42.12.
Identifier: DOID:0111588
Synonyms: autosomal recessive lethal chondrodystrophy with congenital hydrops; GRBGD; Greenberg Skeletal Dysplasia; HEM Dysplasia; HEM skeletal dysplasia; hydropic chondrodystrophy and prenatally lethal type
Parent terms: is a autosomal recessive disease; is a calcinosis; is a osteochondrodysplasia; is a inherited metabolic disorder; is a Hydrops Fetalis
Evidence codes: IEA electronic annotation

Associated genes (1):
- Lbr (lamin B receptor): implicated via orthology, IEA based on LBR (Hsa)
